microRNA set: IMPACT
Species: Homo sapiens
Database: miEAA, NPInter mature

microRNAs (13):
hsa-miR-1324, hsa-miR-137-3p, hsa-miR-146a-3p, hsa-miR-146b-3p, hsa-miR-32-3p, hsa-miR-323a-3p, hsa-miR-363-3p, hsa-miR-4282, hsa-miR-489-3p, hsa-miR-542-3p, hsa-miR-548p, hsa-miR-608, hsa-miR-888-3p
